Phenotype: abnormal maxillary shelf morphology
Species: Mus musculus
Database: Mouse Genome Informatics, Mammalian Phenotype annotations of single-gene genotypes
Description: any structural anomaly of the bony projection of the maxilla that normally fuses with palatine shelf to form secondary (hard) palate
Identifier: MP:0004538
Synonyms: abnormal maxillary palatal process; abnormal palatal process of maxilla; abnormal palatine process
Parent terms: is a abnormal maxilla morphology; is a abnormal palate bone morphology
Child terms with annotated genes: absent maxillary shelf (10); decreased maxillary shelf size (13)

Genes whose perturbation gives this phenotype (10):
- Alx1 (ALX homeobox 1): Alx1<em1Jian>/Alx1<em1Jian> PMID:35127681
- Bmp7 (bone morphogenetic protein 7): Bmp7<tm1.2Dgra>/Bmp7<tm1.2Dgra> PMID:19127565
- Bnc2 (basonuclin zinc finger protein 2): Bnc2<Gt(pU21)18Imeg>/Bnc2<Gt(pU21)18Imeg> PMID:19706529
- Cdon (cell adhesion associated, oncogene regulated): Cdon<tm1Rsk>/Cdon<tm1Rsk> PMID:21183473
- Foxf2 (forkhead box F2): Foxf2<tm1Miu>/Foxf2<tm1Miu> PMID:12812790
- Glg1 (golgi apparatus protein 1): Glg1<Gt(KST005)Byg>/Glg1<Gt(KST005)Byg> PMID:20023171
- Pax6 (paired box 6): Pax6<Sey>/Pax6<Sey-H> PMID:3794606
- Rspo2 (R-spondin 2): Rspo2<tm1Nuv>/Rspo2<tm1Nuv> PMID:21237142
- Spry2 (sprouty RTK signaling antagonist 2): Spry2<tm1.1Mrt>/Spry2<tm1.1Mrt> PMID:34423857
- Zeb1 (zinc finger E-box binding homeobox 1): Zeb1<Tw>/Zeb1<Tw> PMID:13539273

Further genes annotated to more specific terms (19):
- Ednrb (endothelin receptor type B)
- Esrp1 (epithelial splicing regulatory protein 1)
- Prrx1 (paired related homeobox 1)
- Mn1 (Mn1 proto-oncogene, transcriptional regulator)
- Vax1 (ventral anterior homeobox 1)
- Kcnj13 (potassium inwardly-rectifying channel, subfamily J, member 13)
- Gli2 (GLI-Kruppel family member GLI2)
- Memo1 (mediator of cell motility 1)
- Msx1 (msh homeobox 1)
- Tgfb2 (transforming growth factor, beta 2)
- Csgalnact1 (chondroitin sulfate N-acetylgalactosaminyltransferase 1)
- Prickle1 (prickle planar cell polarity protein 1)
- Tmem107 (transmembrane protein 107)
- Jag2 (jagged 2)
- Dlx2 (distal-less homeobox 2)
- Kcnj2 (potassium inwardly-rectifying channel, subfamily J, member 2)
- Dlx5 (distal-less homeobox 5)
- Pax9 (paired box 9)
- Eya1 (EYA transcriptional coactivator and phosphatase 1)
